# IL1 neuron

Organism: Caenorhabditis elegans
Source: WormBase anatomy annotations

Neuron class of six ciliated neurons with striated rootlets, each of which is one of two component neurons of the inner labial sensilla.

Genes expressed here (2):
- odr-2 (Homolog of Odr-2 (Two);Protein quiver;Protein sleepless): WBPaper00060815 | enriched, WBPaper00065841
- oig-1 (Immunoglobulin domain-containing protein oig-1): WBPaper00060815 | enriched, WBPaper00065841

Genes expressed here: enriched, WBPaper00061340 (291):
sdz-10, gcna-1, Y94H6A.3, tag-342, ska-3, let-418, cdt-1, smrn-1, C06E1.1, brd-1, gfi-3, rif-1.1, F53H1.4, C08F1.10, toe-2, F44F1.6, pold-2, asp-4, wee-1.3, htz-1, hcp-6, epg-8, lelo-3, C09G4.4, skr-19,
let-504, ctf-8, kbp-1, frm-4, ins-3, lin-35, Y17G9B.2, C43D7.8, zen-4, coel-1, ugt-50, sas-7, ral-1, rfc-3, nssp-59, M03B6.4, C16B8.4, cye-1, Y51H4A.1, C39E9.12, fbxb-54, sld-5, him-10, C46C11.4, chaf-1,
C36B1.14, frm-2, klp-19, T04D1.2, kbp-2, fbxb-105, zyg-1, fbxb-44, mcm-7, C50F4.6, sto-1, bmk-1, F48E3.6, mel-28, thk-1, F26F4.8, scc-1, kle-2, vab-3, C06E7.4, Y45G5AM.7, igcm-4, F49B2.9, fbxl-2, fbxb-45,
knl-2, ttc-5, C08F1.6, fbxb-37, ins-2, air-1, hcp-1, cht-1, AH9.3, hmg-6, fzy-1, F54E7.9, tba-6, hcp-2, mom-5, fbxb-8, jbts-14, gogo-1, tost-1, rsa-2, Y27F2A.8, gmn-1, ast-1, hst-2, fbxb-42,
rab-10, hrpa-1, his-24, K02B12.2, ZK930.6, cyb-3, cav-1, rfc-4, tpxl-1, hcp-4, F45E4.6, hil-3, plk-1, mab-20, T05H4.11, T04H1.5, cdc-25.2, lin-17, F19G12.3, sap-49, Y41D4A.3, dyf-7, C39B5.2, F54D5.5, C04A11.2,
fbxc-18, ceh-31, F33H2.3, unc-39, dex-1, set-1, clc-31, pola-1, Y46G5A.8, erh-2, cyd-1, cdl-1, bub-1, Y69A2AR.28, ect-2, arrd-1, smc-4, Y75B8A.18, smu-2, clec-113, cdh-12, ccb-2, tofu-6, C24H12.1, air-2,
cya-1, unc-84, fbxb-65, M01B12.4, T23C6.4, ify-1, knl-3, E02C12.11, C40A11.4, ham-1, col-111, T16A1.10, C27A7.5, hmg-1.1, F19G12.1, ced-4, K03H1.7, ztf-11, Y47G6A.31, mzt-1, Y37E3.30, T14F9.2, crim-1, mis-12, enee-1,
ceh-8, ZK1248.19, spd-2, smc-3, shc-2, hil-2, W04A8.1, pif-1, bub-3, C05G5.5, rnr-1, nop-1, orc-3, F19B10.1, E01G4.5, ced-11, cdk-4, hcp-3, F58F9.1, npp-16, T25E12.6, aspm-1, cdk-1, fbxb-102, fbxb-41,
swsn-9, top-2, wapl-1, mes-4, snr-3, igcm-3, sdz-14, C24H12.2, kvs-2, ced-8, fbxb-111, sptf-1, apr-1, pcn-1, lron-11, citk-2, duxl-1, skpt-1, pup-2, spdl-1, unc-86, Y71F9AL.6, F22E5.20, hlh-3, swsn-4,
sem-5, ces-2, ung-1, sdz-4, lin-53, atz-1, rabr-1, orc-1, C03D6.9, mix-1, mdss-1, Y71F9AL.7, her-1, F40G9.6, lem-3, psf-3, nssp-75, div-1, fbxb-10, hmg-1.2, fbxb-70, fbxc-19, pri-2, cyb-1, Y23H5A.2,
cec-8, fbxb-66, M01D1.12, fbxb-18, lipl-7, clec-266, lin-32, cks-1, mcm-4, sdz-9, C02B10.3, Y51H7C.15, capg-2, csc-1, citk-1, R04A9.7, fbxb-100, pri-1, ncam-1, ctf-18, sas-5, cutl-29, skr-21, cpf-1, sgo-1,
bath-38, sws-1, elof-1, riok-1, M110.9, Y47D3A.1, cutl-20, rba-1, rsa-1, F21D9.11, cec-5, Y17D7C.6, unc-61, fbxb-43, ndc-80, T27A1.2

Genes expressed here: enriched, WBPaper00061340; WBPaper00065841 (8):
agr-1, Y64G10A.7, tbb-4, ceh-43, sox-2, rig-5, aqp-6, ceh-32

Genes expressed here: enriched, WBPaper00065841 (286):
avr-15, clec-89, F56F3.7, frpr-15, ser-4, npr-42, F02C12.2, droe-4, drn-1, maf-1, hot-4, alr-1, F49E10.4, lgc-55, nssp-91, bbs-2, nssp-44, spe-46, ZC13.2, C54G4.5, tmem-107, nphp-4, mgl-1, txt-12, osm-6,
osm-1, eat-4, srr-6, F02A9.1, F57F5.3, srd-49, kcc-2, sol-1, sax-3, bbs-9, dhs-17, dyf-13, F58H1.5, amt-3, mgl-2, lgc-58, zchc-1A, Y54G2A.16, dop-5, flp-21, T25B9.3, talp-3, dop-2, srw-6, nlp-41,
C52G5.3, madd-4, cam-1, klp-13, wdr-60, F58H7.1, B0198.2, zip-8, flp-3, C45G9.11, frpr-7, nssp-72, M03E7.1, F02A9.7, C45G9.12, lgc-46, ref-2, C05E11.7, nssp-50, smd-1, C09D4.1, mec-2, C47E8.10, F56C4.2, F35G2.1,
ifta-1, nlp-10, osm-12, T28A11.16, F35D11.1, acr-12, Y73B6BL.270, mca-2, sup-12, C06C3.4, Y71H2AL.2, nlp-6, unc-58, ptp-8, C54H2.4, maph-9, K04C2.3, dyf-2, glb-16, dpy-19, F57B1.5, glb-2, F07G6.10, dhs-26, nlp-68,
ift-81, nssp-7, lips-1, swsn-3, cal-4, K09E4.4, nssp-51, che-12, cpx-1, nhr-186, mec-8, W08A12.3, del-3, F56C4.1, nssp-39, ZK1320.13, R05G6.1, ZK616.1, hhat-2, ser-7, nssp-13, acr-2, F09B12.5, Y54G11A.1, nssp-23,
flp-24, ptp-3, ser-1, lip-1, twnk-1, daf-7, K02D3.1, lact-1, Y66A7A.7, frpr-9, ilys-4, T07D4.2, sqr-1, F11C7.6, mks-5, npr-35, F43H9.4, srh-182, lgc-9, Y43F8B.1, F36H9.7, C04E6.7, nca-2, bbs-5, B0348.2,
kin-32, dyf-11, D1081.6, zfh-2, F31A3.5, glt-4, C46H11.3, F47F2.3, egl-6, F56A11.4, dop-3, Y54G11A.19, F02D8.4, ZK1067.4, twk-45, gfrl-1, C33B4.4, stg-2, lon-2, F54F12.2, C27A2.8, nssp-66, W05H12.1, nas-4, che-10,
plx-2, amt-2, nlp-101, osm-5, T05C12.11, cpna-1, Y57E12AR.1, ift-139, AH9.6, lgc-38, C53C11.5, ift-20, lag-2, clh-1, lgc-57, C01G5.25, C52D10.10, Y39A3B.6, pmr-1, rab-28, Y11D7A.8, nep-21, hot-2, Y22D7AR.12, R10H10.4,
acc-3, C09B8.8, twk-9, kal-1, dyf-3, mks-3, tba-9, lgc-10, aaim-1, dyf-18, deg-1, gpa-4, Y105C5B.17, che-3, nssp-46, mks-6, B0393.7, dyf-1, che-2, unc-8, ser-6, bbs-4, tag-89, ift-74, frpr-19,
set-11, bbs-8, ckr-2, F43H9.3, ets-5, lgc-20, mec-9, cah-3, K06H7.1, flp-16, lgc-19, osta-1, fbxc-41, kvs-4, C06C3.3, M6.4, C18G1.1, F22B7.1, mapk-15, C06E4.6, dmsr-2, dyf-6, che-11, ncx-4, Y55F3BR.6,
nssp-4, egl-18, fkh-8, H09F14.1, C14A11.5, Y97E10AL.1, Y113G7B.11, nxnr-1, zmp-5, T07F12.1, C45G9.8, C47E8.3, npr-29, ckb-2, ifta-2, ZK757.2, twk-18, lhpp-1, flp-9, srsx-19, egl-36, nphp-2, pbo-1, T22C8.6, C50C3.5,
Y40C5A.4, F45H10.5, dhcr-7, vab-1, srab-12, sams-4, cat-6, nspf-3, Y67D8C.9, cyp-23A1, dmsr-6

Further genes annotated to more specific terms (230):
acc-2, aqp-12, arl-13, arl-3, arrd-4, B0222.15, B0302.5, B0563.6, bbln-1, bbs-1, C04A11.1, C04B4.4, C05E11.3, C08G9.1, C25B8.8, C31H5.5, C33A12.3, C33A12.4, C35E7.4, C43H6.6, C44B11.6, cah-2, cah-6, calf-1, casy-1,
ccep-290, cdh-9, ceh-100, ceh-18, ceh-21, ceh-30, ceh-38, ceh-39, ceh-41, ceh-44, ceh-48, ceh-58, ceh-74, ceh-82, ceh-88, cert-1, cest-26, cfh-1, cfz-2, che-13, cla-1, clc-6, cle-1, cls-1, D2007.2,
D2096.6, daf-1, daf-10, daf-19, daf-9, deg-3, dhhc-11, dhrr-1, dsl-1, dyf-5, dylt-2, eat-20, efn-2, egl-21, egl-4, egl-43, egl-47, ehs-1, elp-1, elt-6, exc-7, F01E11.3, F13E6.2, F15G9.5, F19G12.11,
F22B7.9, F22F4.5, F32B5.1, F32H2.7, F35A5.8, F41E7.9, F47G4.5, F48E3.9, F49C5.7, F49E12.8, F53G12.4, F54E4.3, F55E10.5, F55G1.15, F57B7.2, F59B10.2, F59F3.6, F59G1.4, fbxb-69, frm-8, gar-2, gasr-8, gcy-28, glb-14, glb-20,
glna-3, goa-1, grd-12, H03A11.2, hil-7, his-35, hot-6, hsp-16.2, hsp-16.41, hsp-16.48, inx-12, inx-18, K01D12.7, K05B2.2, K07C11.10, K08F8.7, K11H12.7, klp-6, kmo-2, kpc-1, lec-3, lfi-1, lin-2, lin-41, lin-5,
lntl-1, lron-3, lys-1, magu-3, marc-5, mec-6, mfb-1, mfsd-6, mir-124, mks-1, mks-2, mksr-1, mksr-2, msi-1, nfya-1, nfyb-1, nhr-15, nhr-154, nhr-194, nhr-213, nlp-11, nmgp-1, nphp-1, npr-33, nssp-35,
nssp-60, nssp-84, nstp-10, pfut-1, pgal-1, pghm-1, picc-1, pnc-1, poml-1, prp-6, R01H2.8, R07E5.17, R09A8.5, R10E11.5, R11G1.1, rab-3, ric-19, sax-7, sbt-1, sdz-24, secs-1, slc-17.1, snt-1, spp-2, srp-6,
sue-1, syd-1, T02G5.3, T03G11.10, T10B5.4, T14B4.8, T19C3.3, T19D12.6, T22E5.6, T23F2.3, T28D6.4, tbc-7, tbcb-1, tcl-2, tctn-1, tent-5, tmem-138, tmem-17, tmem-218, tmem-231, top-1, tpan-1, tppp-1, trp-4, trpa-1,
ttll-11, ttr-3, twk-13, twk-17, unc-1, unc-103, unc-41, unc-47, unc-53, unc-7, unc-9, vhp-1, W01D2.3, xbx-1, xbx-4, Y102A11A.9, Y17D7B.10, Y17G7B.22, Y53F4B.62, Y54E10BL.3, Y54G2A.26, Y57G11B.6, Y71G12B.31, Y97E10C.1, ZC132.11,
ZC443.2, ZC581.9, ZK287.1, ZK721.3, ZK813.5

Identifier: WBbt:0005119
Parent terms: is a inner labial neuron; is a mechanosensory neuron; is a head motor neuron
Child terms with annotated genes: IL1VR (350); IL1VL (447); IL1R (352); IL1L (461); IL1DR (447); IL1DL (446)
